NFYA (nuclear transcription factor Y subunit alpha)
Homo sapiens, ChEA3 tissue library, upper GI

Content: genes co-expressed with the factor in samples of this tissue

Co-expressed genes (300):
SPMIP4, TOGARAM1, PLCH1, RP3-347M6.1, RP11-241F15.10, PPIAL4A, RPS20P24, POTEB3, CFAP144P1, AC012671.2, FAM120B, RP11-420H19.3, RP11-306I1.1, FAM238B, RP11-404O13.4, FBXO42, PTPRK, FAM153A, PCDHGB9P, CD46, TRIM5, ARHGAP30, PRPF19, MICALL2, CRYBB3,
ATP6AP1, BTG3P1, C19orf25, NUP58, AP000275.65, RINT1, CERT1, RYK, RPL18AP3, RPS4XP23, ZC3H11A, RPS10P20, FCRL1, ANAPC4, CACNA2D3, GEMIN4, KIAA0319L, WNT5B, PRSS54, ZCCHC2, ECPAS, SERBP1P1, C16orf86, ZXDC, DDX42,
TMED8, RPS7P15, UNC5C, TENT2, HAUS7, CCDC200, NAB1, COX15, CMTR1, TNFRSF25, SULF2, PFN1P8, BAG6, POLE4, SNX9, TMEM89, AC010677.5, NAXD, RRN3, NELFB, ABCE1, NUDT16, FAM86GP, LMBRD1, MYO19,
MTNAP1, HDAC1, FGFR3, ZSCAN18, PROCA1, RBM28, CTD-2533K21.1, CCAR2, RP11-47G4.1, SYK, KHDC1L, PPM1H, HNRNPH2, PALB2, LAMTOR5P1, RP4-728D4.3, FAM185BP, CHKB, MOG, RP3-455J7.3, GNAS, RCC2, EID2, FHIP1B, NCOA6,
CHTF18, RP3-522D1.2, GLUD1P2, MNX1, HCFC1, MSL1, ARGFX, RNF121, CDK14, IRGM, PLCG1, CTNNB1, IMPDH1P10, RTKN, TNNT3, RAB15, AC018463.5, CEP120, POLR3G, ZDHHC1, RP11-29H23.5, NTN5, TECPR2, AC007325.4, SNRPCP13,
SLC35H1, MCAT, IVD, SETD1B, SNRNP200, RP3-403A15.1, RTCA, GORAB, WAC, CMAS, SGSH, CTD-2547L16.3, ADAMTSL2, SLC35E2B, ABCC4, EXOSC9, ZNF558, IMP3, SLC7A5P1, FBXO28, HDAC10, GPR143, RPSAP26, DAZAP1, ABCB7,
ATXN1L, RPE65, ZNF248, SOHLH2, HECW2, WDR25, ALKAL2, PIP5K1A, NUP205, JADE3, HACL2, DAG1, HNRNPA2B1, NCLN, N4BP3, TUBBP6, GBF1, WDFY1, DLST, CTA-215D11.4, PDILT, LRCH1, UBE2O, HNRNPH1, RTCB,
NUP153, SMARCD2, YBX1P10, MARCHF9, LRRC37A9P, ELF2, NPM3, CTD-2184D3.1, TMEM63B, DSCR8, WSB1, COL26A1, SEC16A, GMPR2, HERPUD2, TCF24, GANAB, RP11-474G23.1, POR, ZBTB33, ADM2, RPL21P133, NPIPB3, AGMO, NPM1,
IPO7, CD2BP2, STK36, WDR6, HID1, TIAL1, KIF18B, MYO5C, ZNF439, SEC61A1, POFUT2, SEL1L, RP11-147I3.1, VPS8, TMEM161A, GDI2, BDH1, LRRC37A7P, ZNF962P, BCORL1, ANKHD1-EIF4EBP3, GSE1, RBSN, PTBP3, NET1,
NFE2L1, CORO1C, AC011380.8, ILF3, RPL23AP55, ESRP2, SLC52A2, NBR1, EPHA6, HNRNPUL2-BSCL2, RPL7AP30, F2RL1, NOP56P2, ZDHHC17, RP3-342P20.2, UVSSA, MKRN9P, XBP1, TRPV4, ZDHHC23, SLC27A3, TP73, PAPSS1, NRAS, U2AF2,
RPL10P3, PIP4K2C, PLEK2, GMEB2, GNG12, UPF1, KIAA0753, FAM199X, ZNF236, SORBS3, RPL7AP10, ZPLD1, ERLIN2, PGAP3, VASH1, MRS2, TEX11, APP, CYP11A1, MCM3AP, RP11-524O24.2, ZNF782, PRAMEF14, RP11-109L13.1, AC011290.5,
TRPC4AP, TWF1, RP11-215D10.1, PI4K2B, PRPF38B, YEATS2, KLHL27, YTHDF2, KSR1, TARBP1, ARHGEF19, NONO, PITX3, PRR22, SMCR8, CEP55, SFTPD, RP11-401E5.2, RP11-360D2.2, HDLBP, SPINT1, ST7, GAD1, DPP10, ABCD3
